Galactosidases beta (GLB)
Homo sapiens, HGNC gene groups

Identifier: HGNC group 1654
Parent terms: subgroup of Glycoside hydrolase family

Members (4):
GLB1 GLB1L GLB1L2 GLB1L3
